# INGENOL MEBUTATE

Organism: Homo sapiens
Source: Probes & Drugs

Targets (11):
- PRKCA (protein kinase C alpha): activator; biochemical pActivity 9.52
- PRKCB (protein kinase C beta): activator; biochemical pActivity 9.98
- PRKCD (protein kinase C delta): activator; biochemical pActivity 9.42
- PRKCE (protein kinase C epsilon): activator; biochemical pActivity 9.77
- PRKCG (protein kinase C gamma): activator; biochemical pActivity 9.79
- PRKCH (protein kinase C eta): biochemical pActivity 7.14
- PRKCI (protein kinase C iota): biochemical pActivity 7.14
- PRKCQ (protein kinase C theta): biochemical pActivity 7.14
- PRKCZ (protein kinase C zeta): biochemical pActivity 7.14
- PRKD1 (protein kinase D1): biochemical pActivity 7.14
- PRKD3 (protein kinase D3): biochemical pActivity 7.14
